# Neurog2 (neurogenin 2) (part 2 of 2)

Organism: Mus musculus
Source: UniBind robust binding sites
Method: ChIP-seq peaks with a well-placed motif match, within 1000 bases of a transcription start site; from most of the collection's experiments

Genes with a site, most supported first, continued:
Cdh12, Cpq, Kcns2, ENSMUSG00000105494, ENSMUSG00000115834, Ywhaz, Grhl2, Gm16136, Klf10, Azin1, Gm49077, 2310043O21Rik, Lrp12, Rspo2, Sybu, ENSMUSG00000072584, Ccn3, Sntb1, Trib1, ENSMUSG00000116498, Myc, ENSMUSG00000098308, Dnaaf11, Gm49422, Fam135b,
Peg13, Gpr20, Ptp4a3, Arc, Ly6e, Mafa, Sack1h, Plec, Mir1942, Grina, Mir6953, Hgh1, Tonsl, Arhgap39, Zfp647, 1110038F14Rik, Pvalb, C1qtnf6, Elfn2, Mfng, ENSMUSG00000116287, Micall1, ENSMUSG00000116125, Mchr1, Xrcc6,
Desi1, Ccdc134, Tnfrsf13c, Cenpm, Septin3, Cyp2d22, Bik, Scube1, ENSMUSG00000116409, Prr5, 5031439G07Rik, Atxn10, Mir6958, Ncaph2, Lmf2, Sco2, Klhdc7b, Cpt1b, Chkb, ENSMUSG00000079242, Gm44502, Cntn1, Yaf2, ENSMUSG00000095169, Ano6,
Slc38a1, Slc38a4, Rapgef3, ENSMUSG00000087397, Asb8, Gm34152, Prph, Kcnh3, Nckap5l, Lima1, Gm49494, Tmt1a, Gm5475, Tamalin, A330009N23Rik, Krt80, Mir1941, Map3k12, Adcy9, Nagpa, Gm23706, Carhsp1, Snn, Gspt1, Mir1945,
ENSMUSG00000085732, ENSMUSG00000115936, Bmerb1, Ifitm7, Snai2, Pkp2, Gm49595, Ccdc116, Rimbp3, Slc7a4, Fam246a, Zdhhc8, Arvcf, Gm16618, Vwa5b2, Gm49748, Camk2n2, Clcn2, 2510009E07Rik, Gm49607, Tmem41a, ENSMUSG00000084511, Eif4a2, Rfc4, ENSMUSG00000116733,
Gm4521, P3h2, Plaat1, Xxylt1, Gm46560, Pigz, Gm49731, Muc20, Lmln, Slc12a8, 1600019K03Rik, Casr, Fbxo40, Gm36939, Mir6540, Gap43, Zdhhc23, Atg3, Slc35a5, Plcxd2, Morc1, Senp7, Cdc50c, Crybg3, Vgll3,
Robo2, ENSMUSG00000102344, Jam2, Map3k7cl, Krtap13-1, Olig1, ENSMUSG00000116947, Gm48979, Vps26c, Kcnj6, ENSMUSG00000117324, Tmem181a, Ccr6, T2, Gm49959, Gm34567, Zfp995, Zfp13, Mmp25, Bicdl2, Cldn9, Kremen2, Flywch1, ENSMUSG00000095396, Rab26,
ENSMUSG00000117423, Nherf2, Tbl3, Mir3547, Antkmt, Pigq, Pgap6, Arhgdig, Gm50275, Gm10505, Hmga1, Gm49774, Smim29, ENSMUSG00000116884, Rps10, ENSMUSG00000087387, Gm49804, Taf11, Anks1, Tcp11, Gm50238, ENSMUSG00000002250, Tead3, Tulp1, Armc12,
ENSMUSG00000117592, Gm50249, Abcg1, Slc37a1, ENSMUSG00000118295, Gm17572, Wiz, ENSMUSG00000084600, Adamts10, B3galt4, Hsd17b8, Ppt2, Gm20460, Prrt1, Ddah2, Ier3, Ppp1r18, Ppp1r10, Mir1894, Trim39, H2-M5, Or2i1, Cd2ap, ENSMUSG00000117011, Slc29a1,
Mrpl14, Tmem63b, Lrrc73, Ttbk1, Mir6976, Gnmt, Trem2, Gm49893, Apobec2, Mocs1, Plcl2, Tbc1d5, Ckb-ps1, 1700025K24Rik, Shd, Sema6b, Nrtn, Tubb4a, Txndc2, Ralbp1, Myl12b, Gm49923, Alk, Ypel5, ENSMUSG00000090168,
Dpy30, Rasgrp3, Qpct, Cdc42ep3, Gm17315, Mta3, Atp6v1e2, Ttc7, 4833418N02Rik, Calm2, Svil, Kif5b, ENSMUSG00000117519, ENSMUSG00000117383, Colec12, Cables1, Mir1901, ENSMUSG00000097440, Riok3, Rmc1, Osbpl1a, Gm49970, Gm10036, Dsc2, Nol4,
Mapre2, ENSMUSG00000086287, Mir187, Mocos, Lims2, Ercc3, Bin1, ENSMUSG00000097413, Sil1, Gm50149, Prob1, Gm50399, Dnd1, Pcdhgc5, Rell2, Pcdh12, Gpr151, Ppp2r2b, Mcc, A930012L18Rik, Kcnn2, ENSMUSG00000118074, ENSMUSG00000098284, Trim36, ENSMUSG00000103616,
Lvrn, Lox, Gm50457, Gm50366, ENSMUSG00000118153, Fbn2, Synpo, Ndst1, Rps14, Arsi, Camk2a, Arhgef37, Gm50354, Gm50353, ENSMUSG00000114210, Oacyl, Gm50143, Tubb6, Mapk4, Gm9925, Lipg, Zbtb7c, ENSMUSG00000087838, Hsbp1l1, D330025C20Rik,
Nfatc1, Mbp, Mrpl21, Ighmbp2, Cpt1a, Gm50375, Unc93b1, Tmem134, Coro1b, Gm50251, Kdm2a, Sptbn2, Ctsf, Drap1, AI837181, Ccdc85b, Map3k11, Pcnx3, Gm50315, Fam89b, ENSMUSG00000043488, Gm28374, Ppp2r5b, Cdc42bpg, Pygm,
Kcnk4, Nudt22, Trpt1, Macrod1, Gm54798, Gm50131, Bscl2, Gng3, Gm50343, Lrrc10b, Ms4a6b, Osbp, Fam111a, Psat1, Mir496b, Prune2, Gm3443, Tjp2, Vldlr, Ric1, A930007I19Rik, Sgms1, Minpp1, Gm54639, Ch25h,
Gm26902, Slc16a12, Rpl10-ps6, Pdlim1, Cc2d2b, Ccnj, Lcor, ENSMUSG00000088220, Zdhhc16, Exosc1, Ankrd2, Sfrp5, Cnnm1, Gm47936, ENSMUSG00000025194, Dnmbp, Scd4, Gm50337, Sec31b, 1700039E22Rik, Oga, Fbxl15, Calhm2, Sh3pxd2a, Cfap58,
Sorcs3, Xpnpep1, Gm30381, Rbm20, Gm16298, Gm16299, Vwa2, B230217O12Rik, ENSMUSG00000118178, Atrnl1, 1810007D17Rik, Proser2, Celf2, Itih2, Stam, Stamos, Cacnb2, ENSMUSG00000075525, Dnajc1, Pip4k2a, 4921504E06Rik, Nxph2, Gm13415, Tprn, Lrrc26,
Grin1os, Grin1, Entpd2, C8g, Fbxw5, Ajm1, Rabl6, Gpsm1, Dnlz, ENSMUSG00000086779, Adamtsl2, Fam163b, Vav2, Gm25541, Gm13421, Ntng2, 6530402F18Rik, ENSMUSG00000048316, Prrt1b, Mir3089, Asb6, Usp20, Fnbp1, Ass1, Gm13609,
ENSMUSG00000090157, Plpp7, Ciz1, Ak1, 6330409D20Rik, Tor2a, Lmx1b, Mvb12b, ENSMUSG00000087187, Gm27197, Golga1, Gm13518, Nr4a2, Gpd2, ENSMUSG00000054181, Gm13546, Tanc1, Pla2r1, Gm13565, Cobll1, ENSMUSG00000086881, Csrnp3, Galnt3, Gm28638, ENSMUSG00000081257,
Fam171b, Ube2l6, Ssrp1, ENSMUSG00000082028, Ptprj, Pacsin3, Mdk, Dgkz, Large2, Mapk8ip1, Iftap, Rag1, Gm13996, Tcp11l1, Eif3m, Bdnf, Gm20638, ENSMUSG00000105420, Gm13967, Cdin1, Gm13977, Ccdc9b, Disp2, Gm14137, Rhov,
ENSMUSG00000082369, Tgm5, Gatm, Fbn1, Astl, Kcnip3, Mrps5, Zfp661, Mall, Sirpa, Vps16, Pced1a, Lzts3, Cenpb, Spef1, Cdc25b, Smox, Adra1d, Gm22245, Chgb, Flrt3, A930019D19Rik, Kiz, Vsx1, Platr15,
Slc52a3, Nrsn2, Sox12, Defb29, Hck, ENSMUSG00000079001, Necab3, Gm14215, a, Trp53inp2, Dlgap4, Gm14169, Tgif2, 5730471H19Rik, ENSMUSG00000077990, Gm23463, Gm23925, ENSMUSG00000104628, Zhx3, ENSMUSG00000082514, Oser1, Gdap1l1, Ywhab, Sdc4, Sys1,
Dbndd2, Spint3, Ctsa, Neurl2, Pcif1, Zfp663, Zmynd8, Ddx27, A530013C23Rik, ENSMUSG00000087648, Gm26489, Mc3r, Cass4, Bmp7, Gnasas1, ENSMUSG00000098342, ENSMUSG00000098535, Gnas, Taf4, 4921531C22Rik, Mtg2, Gm17180, Hrh3, Col9a3, Tcfl5,
Gm14342, Nkain4, Gm14341, Eef1a2, Tpd52, Fabp5, Snx16, Ca3, Mir124a-2, Tbl1xr1, Pld1, Slc7a14, Sox2ot, Sox2, Intu, Pcdh10, 2610316D01Rik, ENSMUSG00000072387, Naa15, Trpc4, Exosc8, Alg5, Dclk1, Gm43548, Wwtr1,
Med12l, Gm43570, Gm43589, P2ry1, ENSMUSG00000102564, Mir8120, Veph1, Schip1, ENSMUSG00000102677, Gm35584, 1110032F04Rik, Gm17641, Dchs2, Tlr2, Tmem131l, ENSMUSG00000103261, Gm26343, Fcrl1, Mef2d, ENSMUSG00000078691, Arhgef2, Rxfp4, Efna1, Efna3, Pbxip1,
Hax1, Gm19710, Dennd4b, Slc27a3, Them5, ENSMUSG00000105708, Rorc, Celf3, Gabpb2, Gm16740, Mindy1, Mcl1, Polr3gl, Ankrd34a, Pdzk1, Pde4dip, Zfp697, Gm42869, A230001M10Rik, Tspan2, Tspan2os, Trim33, Kcnc4, Csf1, Gm12524,
Wdr47, Gm18163, Plppr5, ENSMUSG00000097311, Cnn3, Arhgap29, Usp53, Ndst4, Gar1, Mcub, Ube2d3, 4930539J05Rik, Ppp3ca, Dnajb14, Lamtor3, Gm43689, Gm43723, Tspan5, Bmpr1b, Sh3glb1, Gm43240, Syde2, Ttll7, Nexn, ENSMUSG00000086708,
Srsf11, Gdf6, Pdp1, 1700123M08Rik, ENSMUSG00000086017, Ufl1, Gm11915, Ankrd6, Rragd, ENSMUSG00000083887, C9orf72, ENSMUSG00000084828, ENSMUSG00000094959, ENSMUSG00000095871, Mir5123, Aqp3, Rpp25l, Il11ra1, Dnajb5, Atosb, ENSMUSG00000096974, Atp8b5, Tpm2, Glipr2, ENSMUSG00000102880,
Frmpd1, Slc25a51, ENSMUSG00000080816, Foxe1, ENSMUSG00000087383, ENSMUSG00000082242, Coro2a, Nr4a3, Plppr1, Ctnnal1, Lpar1, Zkscan16, Snx30, Bspry, Whrn, Kdm4c, ENSMUSG00000085482, Nfib, Plin2, Gm49891, Cdkn2a, Dmrta1, Elavl2, Caap1, Cyp2j13,
0610025J13Rik, Gm12682, Pde4b, Sgip1, Gm37253, Acot11, Dmrtb1, Gm12899, ENSMUSG00000083783, Rab3b, Ttc39a, Ttc39aos1, Rnf11, ENSMUSG00000084536, Trabd2b, Gm12830, Cmpk1, Gm24045, Dmbx1, Gm12951, Gpbp1l1, Tmem69, Hpdl, Zswim5, Btbd19,
Slc6a9, Hyi, Elovl1, 2610528J11Rik, Or10ak8, Ctps1, Mycl, Bmp8b, Oxct2b, Gm17244, Gm55994, Oxct2a, Bmp8a, Mir6398, Pou3f1, ENSMUSG00000098760, Fhl3, Grik3, Ago1, Gjb3, Nhsl3, Sync, Tssk3, Fam229a, Gm12979,
Col16a1, ENSMUSG00000085517, Hcrtr1, Tinagl1, Serinc2, Srsf4, Epb41, ENSMUSG00000084869, ENSMUSG00000083368, ENSMUSG00000077323, Gm28872, ENSMUSG00000081647, Stx12, Gm13033, Cd164l2, Gm29942, Hmgn2, Fam110d, 1700021N21Rik, Selenon, Grhl3, Asap3, Htr1d, Ephb2, Gm23834,
Pink1, ENSMUSG00000098364, Camk2n1, Pla2g2c, Ubxn10, Pla2g2f, Gm13030, Htr6, Iffo2, Klhdc7a, Mir2139, Lrrc38, Agtrap, Mad2l2, Draxin, Ubiad1, Kif1b, Pik3cd, Gm13068, Eno1, Klhl21, Gm9768, Plekhg5, Hes2, Acot7,
Gpr153, Mmel1, Pex10, Prkcz, Fndc10, B3galt6, Agrn, AW011738, Cdk6, Dmtf1, Dnd1-ps, Lrrc17, Nup42, Kcnh2, ENSMUSG00000086769, Mir671, Dpp6, Paxip1, Insig1, Gm26608, 9530036O11Rik, Adgrf3, Cimip2c, Dpysl5, Ost4,
Emilin1, Cad, Fgfr3, Wfs1, Crmp1, Gm20052, Nkx3-2, Gm43020, Cc2d2a, Gm43184, Gm43183, Prom1, ENSMUSG00000072962, D5Ertd615e, Fam184b, 9630001P10Rik, Lcorl, Gm43396, Gm43199, Tbc1d1, Chrna9, Gm43323, Apbb2, Shisa3, ENSMUSG00000106947,
Kctd8, ENSMUSG00000093129, ENSMUSG00000043484, Gm43415, Usp46, Uba6, Csn3, Ppef2, Septin11, Gm43173, Antxr2, Gm42759, ENSMUSG00000045238, Fgf5, Bmp3, Hpse, ENSMUSG00000095133, Lrrc8b, Cdc7, Gm43423, Btbd8, Gm26692, ENSMUSG00000105421, Ube2d2b, Gm42518,
Tmem175, Gak, A430073D23Rik, Gm15446, Gm43118, Sez6l, Gm43353, Mir7229, Cmklr1, Tmem119, Gm42797, Ssh1, Ung, Acacb, Triap1, Gatc, ENSMUSG00000107353, ENSMUSG00000098072, 1700081H04Rik, Tbx5, Gm10390, Gm43579, Rasal1, Gm15749, Hectd4,
Naa25, Sh2b3, ENSMUSG00000104872, Gm15842, Tmem120b, Bcl7a, ENSMUSG00000087336, Clip1, Gm43797, Gm42651, Mir7032, Pitpnm2, Gm42838, ENSMUSG00000104932, Bri3bp, Tmem132b, Gm43474, Glt1d1, ENSMUSG00000104681, Gusb, Auts2, Castor2, Gm15627, Cldn3, Abhd11os,
Vps37d, Baz1b, Gm43091, Gm38082, ENSMUSG00000092402, Gm43012, Ephb4, Pcolce, Lrch4, ENSMUSG00000106127, Uncx, Tmem184a, Snx8, Amz1, ENSMUSG00000097559, Fbxl18, Grid2ip, Smurf1, Cdx2, Pomp, Medag, Tex26, Gm15997, Gm43450, Fry,
Kl, Hepacam2, Bet1, Smim30, Foxp2, C130093G08Rik, Tmem229a, Prrt4, Impdh1, Cep41, 2210408F21Rik, Akr1b1, Parp12, 4930599N23Rik, Dennd2a, Mrps33, Tmem178b, Wee2, Zyx, Gm44284, Osbpl3, Nfe2l3, ENSMUSG00000108145, Gm16499, Chn2,
Scrn1, Gm25726, Abcg2, Herc3, Gprin3, Atoh1, Gadd45a, E230016M11Rik, Atoh8, Vamp8, Gm44433, Tacr1, Pcgf1, Tet3, B230319C09Rik, ENSMUSG00000107926, Noto, Alms1, Add2, Gmcl1, Gm44036, Hmces, Gm26636, Gm5577, Gata2,
Mcm2, Nup210, Gm15737, Lmod3, Gm19757, Lrrn1, Sumf1, Lmcd1, Oxtr, Cpne9, Brpf1, Prrt3, Atp2b2, Slc6a11, Tamm41, Rassf4, Lrtm2, Tmem121b, Cecr2, Gm43915, Tuba8, Slc6a12, Gdf3, Foxj2, Gm26826,
Necap1, Gm5317, Pex5, C1rl, Tpi1, Gnb3, Acrbp, 4930557K07Rik, Lpar5, Chd4, Mir7045, Ltbr, Cd9, ENSMUSG00000101162, Kcna5, Kcna6, Rad51ap1, Ferry3, Tspan9, Itfg2, Gm44120, Styk1, Mansc1, Plbd1, Gm44069,
Rerg, ENSMUSG00000084477, ENSMUSG00000080921, Iapp, ENSMUSG00000067344, Gm43909, Tm7sf3, ENSMUSG00000063171, Tmtc1, Gm20553, Leng9, Cdc42ep5, Rdh13, Il11, Tmem190, Zfp580, Gm16306, Smim17, Or10am5, Zfp110, Rnf225, Kptn, Gm45409, Bbc3, Gm24708,
Slc1a5, Ptgir, Pnma8b, Ceacam23, Gm44566, Dmpk, Ppm1n, Klc3, Nkpd1, Zfp296, Gm45114, ENSMUSG00000070150, Zfp109, Gm44970, Mir7046, Numbl, ENSMUSG00000084974, Ttc9b, Zfp607b, Ifnl2, Pak4, Capn12, Spint2, Ppp1r14a, Sipa1l3,
Zfp82, Syne4, Hcst, Nphs1, Kirrel2, Kmt2b, Mir3569, Etv2, Dmkn, Fxyd1, Hpn, Scn1b, Pdcd2l, Garre1, Kctd15, Gm12781, Nudt19, ENSMUSG00000097509, ENSMUSG00000099715, ENSMUSG00000046372, Gm2381, Syt3, Ptov1, Irf3, Slc17a7,
Tead2, Hrc, Trpm4, Ruvbl2, Bax, Bcat2, Grin2d, Odad1, Rps12l1, Gabrg3, Gm9962, Atp10a, Gm44741, ENSMUSG00000087989, Gm27252, Mir211, Gm20457, Gm44752, Mef2a, 4833412C05Rik, Pgpep1l, ENSMUSG00000108778, Akap13, ENSMUSG00000108603, Mesp1,
Mesp2, Ap3s2, ENSMUSG00000097699, Gm44950, Zfp710, Idh2, Zfp592, Gm44967, Pde8a, ENSMUSG00000109401, Tm6sf1, Gm44919, Ctsc, ENSMUSG00000054061, ENSMUSG00000108532, Gm15416, Usp35, Kctd21, Aqp11, Tsku, Map6, Arrb1, Pgm2l1, Gm34821, Ucp2,
Inppl1, Trpc2, Stim1, Or52n4, Trim3, Syt9, Gm5053, Tub, ENSMUSG00000109107, Stk33, 1700095J03Rik, Dkk3, Pde3b, 4933406I18Rik, Syt17, Ldaf1, ENSMUSG00000109445, ENSMUSG00000053081, Usp31, Gga2, Prkcb, Gm44749, Zkscan2, Ypel3, ENSMUSG00000055323,
Tbx6, Doc2a, Orai3, Stx4a, Zfp668, Zfp646, Prss36, Trim72, Gm44850, Plpp4, Tacc2, Gm52996, Hmx3, Hmx2, Cpxm2, Gm15677, Chst15, Gm16764, Uros, Bccip, D7Ertd443e, Insyn2a, ENSMUSG00000109598, C030029H02Rik, C230079O03Rik,
Glrx3, Or13a24, Zfp941, Ano9, Cdhr5, Sct, Eps8l2, Slc25a22, Cracr2b, Ap2a2, Brsk2, Mob2, ENSMUSG00000109592, Krtap5-25, Gm4553, Lsp1, Tspan32os, Gm38321, LTO1, Bc1, ENSMUSG00000086805, ENSMUSG00000108941, Tnfsf13b, Col4a1, Col4a2,
Arhgef7, Adprhl1, Upf3a, Coprs, Agpat5, Gm21769, Gm45165, Nsd3, ENSMUSG00000097262, Rab11fip1, Dusp26, Nrg1, LOC139432820, Dusp4, Gm16793, Prag1, Gm38414, Trmt9b, Mtmr7, B430010I23Rik, Pcm1, Pdlim3, Stox2, Gm45577, BC030500,
Galntl6, ENSMUSG00000109930, Mfap3l, Clcn3, ENSMUSG00000045746, Sh3rf1, Palld, Psd3, Lzts1, Gmip, Lpar2, Hapln4, Ncan, Nr2c2ap, ENSMUSG00000079033, Armc6, Sugp2, ENSMUSG00000087408, Tmem59l, ENSMUSG00000110052, Isyna1, Ssbp4, Pde4c, Nr2f6, Tpm4,
Cherp, Gm45704, Smarca5, Elmod2, Pkn1, Adgre5, Prkaca, Brme1, Cc2d1a, ENSMUSG00000086067, G430095P16Rik, Nfix, Trir, Gng14, Or7c19, Mylk3, Gpt2, ENSMUSG00000106513, Gm27168, Zfp423, Chd9, Gm45640, ENSMUSG00000110274, Gm45332, Mmp2,
Mt3, Nup93, Herpud1, Gm15890, Gm31036, Kifc3, Usb1, Zfp319, Mmp15, Got2, A330008L17Rik, Cdh11, Bean1, Cmtm4, Pdp2, B3gnt9, Cdh1, Nob1, Zfhx3, Clec18a, Fa2h, ENSMUSG00000089344, Adamts18, Maf, Cmip,
Cotl1, Cibar2, Gse1, Gm26971, 1700016A09Rik, ENSMUSG00000097702, 1700030M09Rik, Map1lc3b, Cyba, Aprt, ENSMUSG00000110523, Gm45894, Afg3l1, Disc1, Map10, ENSMUSG00000110498, Pgr, Gm47564, Slc36a4, Icam1, Cdc37, Qtrt1, Gm16853, Kank2, Dock6,
Rab3d, Elof1, E130101E03Rik, Herpud2, Gm29642, ENSMUSG00000085449, Adamts8, Rpusd4, Sir2l1, Chek1, Fez1, Slc37a2, Gm48081, Msantd2, Or8c14, Gramd1b, ENSMUSG00000097205, Gm35177, Clmp, ENSMUSG00000064791, Gm48565, ENSMUSG00000111726, Tbcel, Grik4, Oaf,
D630033O11Rik, Mcam, ENSMUSG00000097617, Bcl9l, Gm47232, Phldb1, Kmt2a, ENSMUSG00000110773, Mpzl2, Mpzl3, Gm48840, Dscaml1, 4833428L15Rik, ENSMUSG00000096202, Pcsk7, Rnf214, Sidt2, A830035O19Rik, Gm47544, ENSMUSG00000110864, ENSMUSG00000111117, Htr3a, Usp28, Tmprss5, Pou2af2,
4930550C14Rik, Slc35f2, ENSMUSG00000087801, Gm47887, Pstpip1, Snx33, Scamp5, Csk, Islr2, ENSMUSG00000111169, Coro2b, Gm7653, Fem1b, Calml4, Smad3, Parp16, ENSMUSG00000095738, Ubap1l, ENSMUSG00000111092, Fbxl22, Rora, Gm38111, Prtg, Ccpg1, Pierce2,
Gm16551, Gnb5, Tmod2, ENSMUSG00000065037, C920006O11Rik, Slc17a5, Mei4, Ibtk, ENSMUSG00000103715, Tpbg, Tmed3, Gm16262, Gm37805, Paqr9, ENSMUSG00000056418, ENSMUSG00000101615, ENSMUSG00000104167, Gm25607, Clstn2, Esyt3, Dzip1l, Il20rb, Amotl2, ENSMUSG00000085168, Uba5,
Acad11, Gpr62, Hyal2, Gm38150, Slc38a3, Sema3f, Mst1r, Camkv, Gm37974, Gm20661, Inka1, Mst1, Rnf123, Ndufaf3, ENSMUSG00000103103, Gm42775, Gm43127, Fam240a, ENSMUSG00000089082, Ubp1, Cmtm7, ENSMUSG00000084608, Itga9, Slc22a14, Csrnp1,
Myrip, 5830454E08Rik, Zbtb47, ENSMUSG00000097820, Klhl40, Gm47108, Gm47113, Pomgnt2, ENSMUSG00000111873, 9530059O14Rik, Gm47159, Tmem158, Xiap, Gpc3, Mcf2, ENSMUSG00000096628, Styx-ps, Tmem185a, Vma21, F8a, Plxna3, F8, Fundc2, Gm14748, Arhgef9,
Amer1, Gm14808, Gm14860, Zcchc13, Uprt, Atp7a, ENSMUSG00000081748, 5730416F02Rik, ENSMUSG00000083210, Gm15154, Pramex2, Bhlhb9, Rab9b, Gm15040, Nrk, ENSMUSG00000084683, Pak3, Lhfpl1, Gm6446, Fam120c, A230072E10Rik, Ctps2, Arhgap6
